Relations of Homo sapiens AUTS2 in curated interaction databases, through Pathway Commons

AUTS2 interacts with ATN1 (IntAct/DIP/BioGRID) [PMID 25519132]; BRD2 (BioGRID) [PMID 36736316]; CSNK2A1 (IntAct/DIP/BioGRID) [PMID 25519132, 27705803, 32707033, 33961781, 36736316]; CSNK2A2 (IntAct/DIP/BioGRID) [PMID 23455922, 25519132, 26186194, 28514442, 33961781, 36736316]; CSNK2A3 (BioGRID) [PMID 36736316]; CSNK2B (IntAct/DIP/BioGRID) [PMID 25519132, 33961781, 35271311]; CYSRT1 (IntAct) [PMID 32296183]; DCAF7 (IntAct/DIP/BioGRID) [PMID 25519132, 27705803, 28514442, 33961781, 35016035, 37689310]; EP300 (IntAct/DIP/BioGRID) [PMID 25519132, 34637754]; FANCD2OS (BioGRID) [PMID 33961781]; FBRS (IntAct/DIP/BioGRID) [PMID 25519132]; HAPSTR1 (BioGRID) [PMID 33660365]; HNRNPC (IntAct/BioGRID) [PMID 30021884]; HNRNPL (BioGRID) [PMID 28611215]; KRTAP13-2 (BioGRID) [PMID 33961781]; KRTAP6-3 (BioGRID) [PMID 32296183]; MAPK6 (BioGRID) [PMID 36736316]; NUP35 (BioGRID) [PMID 32344865]; PCGF3 (IntAct/DIP/BioGRID) [PMID 22325352, 25519132, 27705803]; PCGF5 (IntAct/DIP/BioGRID) [PMID 22325352, 25519132, 26186194, 27705803, 28514442, 33961781]; PCGF6 (IntAct/DIP/BioGRID) [PMID 25519132, 27705803, 28514442, 33961781]; RBM14 (IntAct/DIP/BioGRID) [PMID 25519132]; RERE (IntAct/DIP/BioGRID) [PMID 25519132]; RING1 (IntAct/DIP/BioGRID) [PMID 25519132, 27705803]; RNF2 (IntAct/DIP/BioGRID) [PMID 22325352, 25519132, 27705803, 34637754].
AUTS2 interacts with RNF4 (BioGRID) [PMID 29180619]; RPL18 (IntAct/BioGRID) [PMID 30021884]; RSRC1 (IntAct/BioGRID) [PMID 30021884]; RYBP (IntAct/DIP/BioGRID) [PMID 25519132, 26186194, 27705803, 28514442, 33961781]; TLE3 (IntAct/DIP/BioGRID) [PMID 25519132, 37689310]; TLX1 (IntAct/BioGRID) [PMID 35140242]; TNIP2 (BioGRID) [PMID 27609421]; WDR5 (IntAct/DIP/BioGRID) [PMID 25519132]; YAF2 (IntAct/DIP/BioGRID) [PMID 25519132, 27705803, 28514442, 33961781]; ZNF608 (IntAct/DIP/BioGRID) [PMID 25519132]; ZNF609 (IntAct/DIP/BioGRID) [PMID 25519132].